Organism: Nakaseomyces glabratus CBS 138
Source: Gene Ontology annotations
Aspect: molecular function
Evidence codes: IEA electronic annotation

Genes annotated directly (1):
- FOL3: enables, IEA

GO term: tetrahydrofolylpolyglutamate synthase activity
Catalysis of the reaction: ATP + tetrahydrofolyl-(Glu)(n) + L-glutamate = ADP + phosphate + tetrahydrofolyl-(Glu)(n+1).
Identifier: GO:0004326
Synonyms: folylpolyglutamate synthase activity
Parent terms: is a acid-amino acid ligase activity
